microRNA: gga-miR-12279-3p
Species: Gallus gallus
Database: miRDB v6.0
Method: targets predicted by MirTarget, scored from 50 to 100; a score above 80 is most likely real

Predicted targets, score 80 to 90 (6):
- TENM3 (teneurin transmembrane protein 3)
- MXD1 (MAX dimerization protein 1)
- TP53INP2 (tumor protein p53 inducible nuclear protein 2)
- PROCA1 (protein interacting with cyclin A1)
- UBLCP1 (ubiquitin like domain containing CTD phosphatase 1)
- DDC (dopa decarboxylase)

Predicted targets, score 90 to 100 (3):
CBP7E1, CCNJ, NES

Transcript models since retired from RefSeq, score 80 or more (5):
- XM_001234538
- XM_004935144
- XM_015292118
- XM_015289594
- XM_015289593
